Organism: Rattus norvegicus
Source: Alliance of Genome Resources disease annotations
Evidence codes: IEA electronic annotation

Associated genes (1):
- Kifbp (kinesin family binding protein): implicated via orthology, IEA based on KIFBP (Hsa), Kifbp (Mmu), kifbp (Dre)

Disease: Goldberg-Shprintzen syndrome
A syndrome characterized by intellectual disability, specific facial gestalt and Hirschsprung's disease and that has material basis in homozygous mutation in the KIAA1279 gene on chromosome 10q21.1.
Identifier: DOID:0060481
Synonyms: Goldberg-Shprintzen megacolon syndrome; GOSHS; KIFBP-related disorder
Parent terms: is a autosomal recessive disease; is a Hirschsprung's disease; is a syndrome; is a Craniofacial Abnormalities
